# Ossification of Posterior Longitudinal Ligament

Organism: Homo sapiens
Source: miEAA, HMDD precursor

microRNAs (4):
hsa-mir-146a, hsa-mir-149, hsa-mir-196a-2, hsa-mir-499a
